blood circulation
Rattus norvegicus, Gene Ontology annotations

The flow of blood through the body of an animal, enabling the transport of nutrients to the tissues and the removal of waste products.

Identifier: GO:0008015
Parent terms: is a circulatory system process
Child terms with annotated genes: regulation of blood pressure (241); regulation of vascular permeability (57); heart contraction (94); blood vessel diameter maintenance (220)
Aspect: biological process
Further genes annotated only to more specific terms: 487
Evidence codes: IEA electronic annotation; IMP mutant phenotype; ISO sequence orthology

Genes annotated directly (6):
- Npr2 (natriuretic peptide receptor 2): involved in, ISO
- Ahr (aryl hydrocarbon receptor): involved in, ISO
- Atp1a2 (ATPase Na+/K+ transporting subunit alpha 2): acts upstream of or within, ISO | involved in, IEA
- Stat1 (signal transducer and activator of transcription 1): involved in, IMP PMID:17361215
- Acvrl1 (activin A receptor like type 1): involved in, ISO
- Stat4 (signal transducer and activator of transcription 4): involved in, IMP PMID:17361215

Genes annotated directly: acts upstream of or within, ISO (9):
Tbx20, Immp2l, Slc23a2, Atp1a3, E2f4, Fli1, F5, Chd7, Abcc9

Genes annotated directly: involved in, IEA (4):
- Uts2r (urotensin 2 receptor)
- Nos2 (nitric oxide synthase 2)
- Nos3 (nitric oxide synthase 3)
- Nos1 (nitric oxide synthase 1)
